Compound: K777
Species: Homo sapiens
Database: DGIdb

Targets (4):
- CTSB (cathepsin B): inhibitor; GuideToPharmacology
- CTSK (cathepsin K): inhibitor; GuideToPharmacology
- CTSL (cathepsin L): inhibitor; GuideToPharmacology
- CTSS (cathepsin S): inhibitor; GuideToPharmacology
